# hESC differentiated to posterior foregut endoderm, dataset: 8153c80ab27f9507639cf6e20fc1805f

Organism: Homo sapiens
Source: Enrichr library Enrichr Users Contributed Lists 2020
Set type: gene lists contributed by users
Resource: https://maayanlab.cloud/Enrichr

Genes (380):
TINCR, AREG, SATB2, NEFH, PROM1, TNNI1, DUOX2, KCNIP4, WNT11, WNK2, HOXB3, EFCC1, MECOM, HKDC1, GLTPD2, OLIG3, FGG, NRG3, EMP2, PAX3, C5, HP, DDR2, SHANK1, INHBE,
CREB3L3, KLHDC7A, FABP5, TMEM196, OSR2, C2CD4B, RFX6, KRT4, TNFAIP2, CDHR3, OXTR, TMEM117, GPRC5C, VSTM2L, COL19A1, MALL, PTGDR, ARHGDIB, RELB, HRH2, ARHGAP24, MYRIP, NKD2, BATF3, MRS2,
STC2, SCUBE2, MKRN3, FOXO3, PMAIP1, GRB14, VTN, TESC, GABRB1, KRT79, HOPX, NRSN1, POU4F1, ARHGEF38, F2, IGFBP7, BASP1, SLC43A1, AMTN, SMIM10L1, DUOXA2, LY6H, NPW, PRR15L, NPY,
KCTD14, CTAGE1, GABRP, KCNJ2, RNF128, KCNK3, CREG2, STMN2, POU3F1, CLDN2, ZFP36L2, DAB1, DRAM1, IRX2, PTPRT, CTNND2, TACR3, SPOCK3, TMPRSS4, NRG1, SPINK1, MT1X, MST1, IGFL3, SERPINA1,
PHYHIPL, CDH4, TWIST1, NR4A2, NEURL1B, AMHR2, DHRS3, FOXA1, NKX2-8, AQP4, TOX2, CACNG4, SOX5, ODAM, NMRK2, PTGER4, ROBO1, DACT1, GOLIM4, RAB33A, SERPINF2, ONECUT1, TLR2, SLC37A1, HOXB2,
NTNG1, HCN4, SLCO5A1, PHOX2A, CKMT2, CABP7, EPHA7, NIPAL2, ZNF503, ADAMTSL4, PCOLCE, CNIH3, PLCB1, SP5, GLP1R, HNF4G, LRAT, PADI2, NRTN, JPH2, FAS, GABRA4, PIK3AP1, PDGFA, HOXB4,
MMP11, SCN3A, IHH, SLC4A4, GADL1, CHRDL1, OLFML1, PARD3B, LIMS2, FILIP1L, PMEPA1, GPRIN3, CDH12, ANKRD22, GLDC, SNCAIP, FABP5P3, LMX1B, DMD, FSTL4, FAM3B, NBL1, CDH18, PCDH17, MT2A,
CTAGE8, CD47, PDE7B, PLCL1, CPM, ZNF703, OLFM3, MRAS, MICOS10-NBL1, UNC5A, C8orf44-SGK3, GPLD1, AMBP, LYZ, B3GALT1, PDZRN4, SGK3, MIA2, TMEM154, PPEF1, SYT11, GCNT3, DCDC2, SOCS1, VIL1,
HABP2, SLC35F4, NR5A2, CDH9, ENOX1, PCDH7, ITM2C, SORBS1, HMGCS2, PLA1A, DKK1, CRABP1, HPR, PCDH15, NUAK1, NPFFR2, HNF1B, GNAO1, GABRA2, NKX2-1, TENM2, FHOD3, TTC6, OXCT1, FGFR4,
PCDHA1, CTAGE9, PCSK9, HSD11B2, SPON1, FOXF2, PDE1B, RASL11B, NR2F1, MNX1, SULT1E1, PHLDB2, LRRTM1, VWA5B2, RBMS3, PGBD5, FGD3, ADAMTS16, VAV3, CRISP3, IRX5, RUNX1T1, SLC6A2, MYRF, GPR27,
GATA6, MYCN, PHLDA1, LMO7, SPTSSB, TUBB1, PCSK1N, KCTD8, TAGLN, COMP, ETV1, THSD7B, DCLK2, SAMD4A, MST1L, LRRC26, SGK1, PCP4, THBS1, ROBO2, CYP1A1, VIT, ACOT12, ACTA1, SFRP5,
ARHGAP26, DAW1, GUCY1A2, TTPA, PCYT1B, STX11, UNC13B, TMEM200C, JUN, HSPA12A, LINC00261, ACSL1, GIPC2, CTAGE4, DPEP1, MTTP, CXCL14, FOXP1, PLXNC1, C1QL2, GAL3ST1, HORMAD2, HNF1A, CDX2, TDO2,
DPYSL4, LAMA3, AFP, GNG4, TRIL, IDO1, SSUH2, TIMP3, TAGLN3, DLGAP2, UBALD1, CEBPA, SH2D3C, ANKRD29, STAMBPL1, MFSD2A, LONRF2, MYL7, SHH, ACTA2, FAM110C, SPON2, TPPP3, TTR, BICC1,
DLEU7, CNN1, HOXC4, CD36, PTX3, IGFL4, NPPB, NTN1, ATF7IP2, SRY, FAM162B, SLC22A3, LUZP2, BNC1, CNKSR2, DDC, GRM8, NEGR1, ONECUT2, COL12A1, VRTN, GSTM3, DACH1, CPA6, LRRN3,
STAC, SIM2, SH3RF2, KCNA4, MN1, SOWAHD, TMPRSS2, FOXA2, ETFB, FOXD2, ADAM32, RIPPLY3, CNTN2, BAG2, TNS3, GPR39, MERTK, IGFL2, ACTG2, UGT2A3, RADIL, FGB, CTAGE6, CTAGE15, IRX3,
CYTL1, CHST9, EIF4E3, FAM149A, NFE2L2
